Gene list: organelle fusion (GO:0048284)
Species: Caenorhabditis elegans
Database: WormEnrichr library GO Biological Process GeneRIF Predicted zscore
Set type: genes predicted for the term from their co-expression with genes already linked to it

Genes (200):
aat-5, abts-3, ace-2, adm-2, aex-3, apa-2, B0198.3, bug-1, C03H5.6, C26D10.6, C34F6.10, cab-1, camt-1, ccb-1, cdh-1, cdka-1, ceh-14, cest-19, cfi-1, cha-1, ckr-2, cpna-5, daf-4, daf-5, dep-1,
dgk-1, dgk-3, dgk-5, DH11.5, dkf-2, dmsr-8, dnbp-1, dop-1, dop-2, dop-5, dop-6, dyn-1, eat-4, eat-6, egl-10, egl-19, egl-2, egl-8, F10E7.9, F19C6.3, F21D12.3, F28C1.3, F28E10.1, F32B5.7, F54C9.7,
F54G2.1, fmil-1, frm-3, frm-8, frpr-19, gap-1, gar-2, gbb-1, gbb-2, gfrl-1, glb-25, glc-3, glt-4, gpa-7, gpcp-1, grk-2, H10E21.5, H11E01.3, hda-4, hif-1, ida-1, ilcr-1, inx-1, jac-1, jip-1,
jnk-1, jph-1, K05F1.6, K09E9.4, K09F5.6, kcc-2, kcnl-1, kin-1, kin-2, klc-2, klp-4, kvs-3, lev-10, lfi-1, lgc-39, lgc-50, lgc-56, lin-14, lin-59, lst-6, M02E1.1, madd-2, mapk-15, marc-5, max-1,
mca-3, mfsd-6, mgl-2, mgl-3, mig-39, mpz-1, nca-2, ncs-2, ncx-4, nep-11, nep-2, nep-21, nep-26, nhr-157, nkb-1, nlp-8, nrsn-1, nrx-1, nsf-1, olrn-1, par-1, pde-1, pde-3, pde-4, pdfr-1,
pitp-1, pkc-1, plc-1, plx-2, prhg-1, ptl-1, ptp-1, ptp-3, qui-1, rab-3, rbc-1, rbf-1, rgs-6, rhgf-1, rig-3, rimb-1, rpm-1, rpy-1, sad-1, seb-3, sipa-1, slo-1, sma-9, sul-2, syd-1,
syg-1, T04C9.1, T12A7.2, T22E5.6, T28B11.1, T28D6.4, T28D6.5, tax-6, tba-5, tbc-8, tmc-1, toe-4, tom-1, tpa-1, trk-1, trp-2, tub-2, twk-2, twk-39, unc-10, unc-103, unc-11, unc-13, unc-14, unc-16,
unc-18, unc-2, unc-26, unc-31, unc-33, unc-36, unc-41, unc-44, unc-53, unc-64, unc-7, unc-73, unc-79, unc-80, unc-9, VM106R.1, wdfy-3, xbx-5, Y43F8C.3, Y54G2A.26, Y64G10A.7, zag-1, zfh-2, zfp-1, zoo-1
